Organism: Homo sapiens
Source: MSigDB 2026.2.Hs, Human Phenotype Ontology

Members (65):
ADA, ASXL1, BCL11B, BTNL2, CAPN3, CARD11, CARD9, CASP10, CD247, CD3D, CD3E, CDSN, CHD7, CLPB, DCLRE1C, DOCK8, ELANE, EXTL3, FAS, FASLG, FOXP3, GFI1, HLA-DRB1, IKBKG, IL2RG,
IL6ST, IL7R, IPO8, IRF4, IRF8, ITGAV, JAK1, JKAMP, KIT, NHEJ1, NLRP1, NLRP3, NUDCD3, OTULIN, PDGFRA, PGM3, PIK3CG, POLD3, PSMB10, RAG1, RAG2, RBM8A, RMRP, RNU4ATAC, RNU6ATAC,
SLC27A4, SLC46A1, SPINK5, SREBF1, SRP19, SRSF2, STAT3, STAT6, TBX21, TCIRG1, TET2, TRAC, WAS, ZAP70, ZNF341

Gene set: HP_INCREASED_TOTAL_EOSINOPHIL_COUNT
Increased total eosinophil count. Increased count of eosinophils in the blood. [https://orcid.org/0009-0006-4530-3154]
Exact source: HP:0001880
